Transcription factor: CPSF1 (cleavage and polyadenylation specific factor 1)
Species: Homo sapiens
Database: TransmiR v3, ChIP-seq

Level 1: binding at a predicted promoter (3):
- hsa-mir-3648-2
- hsa-mir-10396a
- hsa-mir-12136
